Organism: Homo sapiens
Source: Enrichr library BioPlex 2017
Set type: proteins that physically interact with the named protein or belong to its complex
Resource: http://bioplex.hms.harvard.edu/

Genes (10):
PML TAFA3 NDUFA8 CCDC120 HSFY1 NDUFS6 METTL2A HOXC9 NDUFB11 NDUFS3

Set: NDUFS1
